abnormal adult Leydig cell differentiation
Mus musculus, Mouse Genome Informatics, Mammalian Phenotype annotations of single-gene genotypes

atypical formation of or inability to produce the second or adult population of Leydig cells (ALCs) between birth and puberty; ALCs arise in the interstitium of adult testes from unknown progenitor cells and become the major source of androgens that control differentiation of the male reproductive tract and spermatogenesis; ALCs are not derived from fetal Leydig cells (FLCs), and the origin and the molecular events that control ALC differentiation are poorly understood

Identifier: MP:0013604
Parent terms: is a abnormal Leydig cell differentiation

Genes whose perturbation gives this phenotype (4):
- Ar (androgen receptor): Ar<Tfm>/Y PMID:11090455
- Lhcgr (luteinizing hormone/choriogonadotropin receptor): Lhcgr<tm1Zmlei>/Lhcgr<tm1Zmlei> PMID:11145749; Lhcgr<tm1.1Pnara>/Lhcgr<+> PMID:23861372
- Prl3c1 (prolactin family 3, subfamily c, member 1): Prl3c1<tm1(KOMP)Vlcg>/Prl3c1<tm1(KOMP)Vlcg> PMID:28576872
- Sirt1 (sirtuin 1): Sirt1<tm1Mcby>/Sirt1<tm1Mcby> PMID:18987333
